Organism: Rattus norvegicus
Source: Rat Genome Database disease ontology annotations
Evidence codes: ISO sequence orthology

Genes annotated directly (1):
- Sash3 (SAM and SH3 domain containing 3): ISO from OMIM; ISO from ClinVar PMID:25741868

Disease: immunodeficiency 102
A T cell and NK cell immunodeficiency that is characterized by the onset of recurrent sinopulmonary, mucosal, and other infections in early childhood, usually accompanied by refractory autoimmune cytopenias and that has material basis in hemizygous mutation in the SASH3 gene on chromosome Xq26.
Identifier: DOID:0061072
Synonyms: IMD102
Parent terms: is a X-linked recessive disease; is a T cell and NK cell immunodeficiency
